Organism: Homo sapiens
Source: CellMarker 2.0
Tissue: Blood
Condition: normal

Marker genes (15):
- CD3: experiment (PMID 31439679, 32731885)
- CD38 (CD38 molecule): experiment (PMID 34539634)
- CD3E (CD3 epsilon subunit of T-cell receptor complex): experiment (PMID 32796814)
- CD4 (CD4 molecule): experiment (PMID 31439679, 32707035, 32731885, 32796814)
- CXCR5 (C-X-C motif chemokine receptor 5): review (PMID 33868267)
- IFN-γ: experiment (PMID 32707035)
- IL17A (interleukin 17A): experiment (PMID 32707035)
- IL2RA (interleukin 2 receptor subunit alpha): reported as CD25; experiment (PMID 33186857)
- IL6ST (interleukin 6 cytokine family signal transducer): experiment (PMID 32796814)
- KIR2DL4 (killer cell immunoglobulin like receptor, two Ig domains and long cytoplasmic tail 4): experiment (PMID 33312175)
- KIR3DP1 (killer cell immunoglobulin like receptor, three Ig domains pseudogene 1): experiment (PMID 33312175)
- pp65: experiment (PMID 33633736)
- WAS (WASP actin nucleation promoting factor): reported as THC; experiment (PMID 31439679)
- ZFP36L2 (ZFP36 like 2 zinc finger CCCH-type): experiment (PMID 34276705)
- ZFP36L3: experiment (PMID 34276705)

Cell type: T helper(Th) cell, Blood
Papers: Multi-parametric single cell evaluation defines distinct drug responses in healthy hematologic cell that are retained in corresponding malignant cell types. Haematologica 2019 (PMID 31439679) | B7-H1 Promotes the Functional Effect of Human Gingiva-Derived Mesenchymal Stem Cells on Collagen-Induced Arthritis Murine Model. Molecular therapy : the journal of the American Society of Gene Therapy 2020 (PMID 32707035) | GMM-Demux: sample demultiplexing, multiplet detection, experiment planning, and novel cell-type verification in single cell sequencing. Genome biology 2020 (PMID 32731885) | Adaptive immune responses to SARS-CoV-2 infection in severe versus mild individuals. Signal transduction and targeted therapy 2020 (PMID 32796814) | Evidence for interleukin 17 involvement in severe immune-related neuroendocrine toxicity. European journal of cancer (Oxford, England : 1990) 2020 (PMID 33186857) | A Detailed View of KIR Haplotype Structures and Gene Families as Provided by a New Motif-Based Multiple Sequence Alignment. Frontiers in immunology 2020 (PMID 33312175) | Discordance Between the Predicted Versus the Actually Recognized CD8+ T Cell Epitopes of HCMV pp65 Antigen and Aleatory Epitope Dominance. Frontiers in immunology 2021 (PMID 33633736) | Transcriptional and Immunologic Correlates of Response to Pandemic Influenza Vaccine in Aviremic, HIV-Infected Children. Frontiers in immunology 2021 (PMID 33868267)
